Organism: Mus musculus
Source: miEAA, MNDR mature

microRNAs (1):
mmu-miR-146a-5p

microRNA set: allergic conjunctivitis
